# mir-450

Organism: Rattus norvegicus
Source: miEAA, miRBase Family precursor

microRNAs (3):
- rno-mir-450a
- rno-mir-450b-1
- rno-mir-450b-2
